negative regulation of RNA catabolic process
Macaca mulatta, Gene Ontology annotations

Any process that stops, prevents or reduces the frequency, rate or extent of RNA catabolic process.

Identifier: GO:1902369
Synonyms: down regulation of RNA breakdown; down regulation of RNA catabolic process; down regulation of RNA catabolism; down regulation of RNA degradation; down-regulation of RNA breakdown; down-regulation of RNA catabolic process
Parent terms: is a negative regulation of catabolic process; is a negative regulation of RNA metabolic process
Regulates: negatively regulates RNA catabolic process
Child terms with annotated genes: negative regulation of mitochondrial RNA catabolic process (2); RNA stabilization (59); negative regulation of tRNA catabolic process (2); negative regulation of mRNA catabolic process (63); negative regulation of miRNA catabolic process (1)
Aspect: biological process
Evidence codes: IBA biological aspect of ancestor

Genes annotated directly (1):
- NRDE2 (NRDE-2, necessary for RNA interference, domain containing): involved in, IBA

Further genes annotated to more specific terms (74):
- NOCT (nocturnin)
- ADARB2 (adenosine deaminase RNA specific B2 (inactive))
- FXR1 (FMR1 autosomal homolog 1)
- TRAF5 (TNF receptor associated factor 5)
- AXIN2 (axin 2)
- HNRNPAB (heterogeneous nuclear ribonucleoprotein A/B)
- TARDBP (TAR DNA binding protein)
- DHX34 (DExH-box helicase 34)
- MEIOC (meiosis specific with coiled-coil domain)
- MAPKAPK2 (MAPK activated protein kinase 2)
- QKI (QKI, KH domain containing RNA binding)
- RBM47 (RNA binding motif protein 47)
- NAF1 (nuclear assembly factor 1 ribonucleoprotein)
- PABPC1 (poly(A) binding protein cytoplasmic 1)
- BOLL (boule homolog, RNA binding protein)
- SYNCRIP (synaptotagmin binding cytoplasmic RNA interacting protein)
- PRRC2A (proline rich coiled-coil 2A)
- VIP (vasoactive intestinal peptide)
- IGF2BP2 (insulin like growth factor 2 mRNA binding protein 2)
- TENT5C (terminal nucleotidyltransferase 5C)
- LARP1 (La ribonucleoprotein 1, translational regulator)
- ZC3H14 (zinc finger CCCH-type containing 14)
- PKP1 (plakophilin 1)
- FAM76B (family with sequence similarity 76 member B)
- MYD88 (MYD88 innate immune signal transduction adaptor)
- ELAVL1 (ELAV like RNA binding protein 1)
- DKC1 (dyskerin pseudouridine synthase 1)
- PARN (poly(A)-specific ribonuclease)
- A0A1D5RGM0
- METTL3 (methyltransferase 3, N6-adenosine-methyltransferase complex catalytic subunit)
- FBLL1 (fibrillarin like 1)
- LOC100271729 (uncharacterized LOC100271729)
- TRDMT1 (tRNA aspartic acid methyltransferase 1)
- PKP3 (plakophilin 3)
- TENT4A (terminal nucleotidyltransferase 4A)
- ANGEL2 (angel homolog 2)
- IKBKE (inhibitor of nuclear factor kappa B kinase subunit epsilon)
- THRAP3 (thyroid hormone receptor associated protein 3)
- E2F1 (E2F transcription factor 1)
- UPF3A (UPF3A regulator of nonsense mediated mRNA decay)
- TIRAP (TIR domain containing adaptor protein)
- HNRNPU (heterogeneous nuclear ribonucleoprotein U)
- ZFP36 (ZFP36 ring finger protein)
- DHX36 (DEAH-box helicase 36)
- ELAVL4 (ELAV like RNA binding protein 4)
- METTL1 (methyltransferase 1, tRNA methylguanosine)
- EIF4ENIF1 (eukaryotic translation initiation factor 4E nuclear import factor 1)
- SLIRP (SRA stem-loop interacting RNA binding protein)
- RBM24 (RNA binding motif protein 24)
- TRAF2 (TNF receptor associated factor 2)
- APOBEC1 (apolipoprotein B mRNA editing enzyme catalytic subunit 1)
- A1CF (APOBEC1 complementation factor)
- LARP1B (La ribonucleoprotein 1B)
- PAIP1 (poly(A) binding protein interacting protein 1)
- IGF2BP1 (insulin like growth factor 2 mRNA binding protein 1)
- METTL4 (methyltransferase 4, N6-adenosine)
- TENT5A (terminal nucleotidyltransferase 5A)
- TRAF3IP2 (TRAF3 interacting protein 2)
- TENT5B (terminal nucleotidyltransferase 5B)
- ZCCHC17 (zinc finger CCHC-type containing 17)
- DHX9 (DExH-box helicase 9)
- PHAX (phosphorylated adaptor for RNA export)
- NBAS (NBAS subunit of NRZ tethering complex)
- TENT5D (terminal nucleotidyltransferase 5D)
- TENT2 (terminal nucleotidyltransferase 2)
- RBM46 (RNA binding motif protein 46)
- DAZL (deleted in azoospermia like)
- IGF2BP3 (insulin like growth factor 2 mRNA binding protein 3)
- LRPPRC (leucine rich pentatricopeptide repeat containing)
- DND1 (DND microRNA-mediated repression inhibitor 1)
- TOB1 (transducer of ERBB2, 1)
- METTL14 (methyltransferase 14, N6-adenosine-methyltransferase non-catalytic subunit)
- CSDE1 (cold shock domain containing E1)
- HNRNPD (heterogeneous nuclear ribonucleoprotein D)
